Transcription factor: PITX2 (paired like homeodomain 2)
Species: Homo sapiens
Database: ChEA3 tissue library, all tissues
Content: genes co-expressed with the factor in samples of this tissue

Co-expressed genes (300):
MDM2, COL8A2, RPL31P58, SNX18P26, KERA, MGARP, RP5-1061H20.3, SLC4A11, COL4A4, COL4A3, FGF10, MYOC, SSX4, SSX4B, TMEM114, TYRP1, RAPSN, CA3, LMX1B, POPDC3, RP11-211A18.2, SGCA, NDNF, LCNL1, PRPF3,
TNNI1, INO80, TSPAN6, HSPB2, TMEM88, MYL1, ENO3, AL590763.16, OSTC, AGL, RP11-611O2.3, TNNC2, CA12, PRDX4, TBX15, CFL2, PPIC, HAND1, TCEAL9, MYL11, NTN1, ANAPC1, TNNI2, MUSK, MYOT,
SLN, AC003989.3, COL5A2, TRIM55, HMGCS2, PDHA1, CACNA1S, GPR161, SAR1A, FBXO28, RHOBTB3, APOA1, MYF6, ZFX, RNF144B, TNNT3, FITM1, SMTNL2, RSL24D1P1, TNFAIP1, CACNG1, GPR19, CYP26A1, SYCP2, TNNC1,
C22orf31, COL26A1, DENND2C, SAMD8, NODAL, STAC3, RBM24, MFAP2, MYOZ1, TNNT1, NT5DC3, CHRNA1, KLHL41, ATP2A1, CAP2, TCEA3, PYGM, RPSAP13, ADAM10, MYBPC2, SGCG, ACTC1, TATDN2P3, P2RY1, CASQ1,
GATA6, EYA4, ARHGAP42, APOBEC2, GPRC5C, AMPD1, TRDN, HSPB3, TDRD12, PDLIM3, TMEM98, PIP5K1B, FBP2, CAVIN4, JPH2, LAMB1, HYCC1, VGLL2, ASB5, EGLN3, LRRC39, PPP6R3, MYBPC1, TPM2, RAP2B,
CKM, MYLK2, ANKRD23, RYR1, HAS2, PKMP4, ZNF72BP, ACTA1, MYADML2, EIF2S3, OLFML1, MYOZ3, WDR26, DKK2, TMOD4, FGFR2, SCN4A, AJAP1, ABRA, SLC39A2, RP11-1319K7.1, RP11-195E2.2, C10orf71, GPR143, SCN7A,
KLHL38, MYH2, COL4A5, PCDH7, ALPK3, LMCD1, SMTNL1, TXLNB, MID1, CHRND, TMEM38A, DHRS7C, P3H2, POU6F2, SLC2A3P2, ADSS1, PPP1R3C, HSPB2-C11orf52, ASB10, DUSP13B, TNN, SYPL2, MLIP, MORF4L2, FHL3,
UACA, FLRT3, RPL3L, C1orf105, KLHL40, RP11-766F14.2, SRL, SH3BGR, NT5C1A, PSMD10, CYB5R1, CER1, DCAF6, TRIM54, WDR43, MYO18B, S100A13, MYL6B, ITGB1BP2, NDUFA9, SLF2, THPO, SMCO1, CALCR, SNX5,
PPDPFL, JPH1, GPX8, HJV, MDK, UNC45B, PGAM2, ADCY10, LEFTY2, COPB1, RP11-22B10.3, PSMB5, AMOTL1, UCP3, COPB2, NEB, PGM1, PACSIN3, ADRA2A, PPP1R3A, SNHG33, FUBP1, RP11-801G16.2, CALU, TEAD1,
PRKAG3, ID3, VDAC2, TCAM1P, COX6A2, EIF5A2P1, TRAPPC8, CDH15, EGFLAM, C5orf22, CAPZA1, TCAP, LRP6, MYPN, ACTN3, COL4A6, FNDC1, SMPX, DHX33, USP13, ANKRD36BP1, PLK5, NDUFAF1, MTFR1L, ZNF322P1,
SLC25A31, PRSS35, SHISA4, AC010492.2, GLIS1, ARSL, KLHL31, PDHB, SLC20A2, ABRAXAS2, PDZRN3, MYOG, LRRC14B, RASL11B, ACAA2, PEBP4, MYBPH, GATA5, CUTC, PFKFB1, XIRP2, SMYD1, RPL7P3, NEXN, CALML6,
PDZK1, PABPC4L, PEX12, FYCO1, CIB4, RFESD, MAGEB17, TTC4P1, LMOD2, CDK2, FBXO40, PLPP7, LRRC2, STYXL2, C1orf198, PCOLCE, TMPRSS11F, BEX3, MEST, IDH1, PARPBP, PMEL, TMEM52, SEMA6C, PERM1
